Single cell expression cluster 35: Neurons - Synaptic function & neurogenesis
Homo sapiens, Human Protein Atlas

Genes (348):
SORCS1, MCHR2, ST8SIA3, PPP3CA, KCTD17, OR2H2, KCNN2, GPR6, ENTREP2, GRM5, PALS2, EPOP, SEPTIN3, HTR6, PLXNA4, C4orf50, ZNF343, TAFA2, SEMA6D, RNF112, GRM2, PKD1, ZNF883, BRINP1, CNNM1,
ICA1L, JAKMIP1, ENSG00000266202, CAMK1G, EPHA6, PNCK, SHISA7, NAPG, OPRD1, CABP1, ELMOD1, PRMT8, FOXG1, HTR3B, LRRC7, GRM1, SEZ6L, GDAP1, ADAM11, KCNJ6, RAB15, TUBA8, ZNG1E, GRM7, SULT1A1,
TARBP1, CDH8, ME3, SV2B, RIN1, NAGPA, CAMKV, DLGAP3, C1QL3, GRIA2, NECAB2, DPF1, NPIPA1, GRIN2B, TOMM70, OPN4, SYNDIG1L, GPALPP1, EPHX4, AHRR, KCNF1, FBXL16, EPHA7, WDR17, GRIK5,
R3HDM1, SLIT1, UNC5A, ADORA2A, ST8SIA5, GPR88, OVCH1, BDNF, MMP17, P2RX2, ENC1, ANKMY2, COL24A1, RGS7, STXBP5L, AP1G2, RBFOX1, ADGRB2, DGKB, SHISA6, MEIS3, KCNV1, KCTD16, KCNH3, CDH9,
UPP2, ZDHHC23, NLGN1, TRIM46, SCART1, RUNDC3A, DAB1, SCAI, KCNA4, KHDRBS2, ACAP3, CACNA1I, LRRC4B, SH2D5, CAMK2A, ZNF583, ENSG00000283201, KCNJ9, CLSTN2, TMEM179, PRKCE, RXFP2, AACS, KCNS1, TENM4,
GPR22, POU3F4, GP1BB, DLGAP2, MAS1, PROP1, SYT16, GTF2H4, POMT1, ARHGAP20, ERC2, BSN, LRTM2, GPR12, C11orf87, SCN8A, SUSD4, GPR101, CSMD1, TANC2, SHISA9, PRSS53, KHDC1L, NEUROD2, OTOGL,
SLC35F3, HS6ST3, ZNF589, CREG2, TPBG, ANKS1B, TRMT61B, TRPC4, FAM153A, NPTXR, ADRA1A, RTN4RL2, AEBP2, OTOF, NETO2, SMIM43, KCNT1, ADRA1B, LRRC8B, OTUD3, GRM3, OR2AG2, ZFP69B, LAMP5, STUM,
CCPG1, SPHKAP, PINX1, B3GALT5, SERTAD4, IQCJ, LRRTM1, PHF24, ATRNL1, KCNN1, ASPHD2, KCNJ4, SYNGAP1, CDK9, EFNB3, SLC9A5, OR14I1, SAMD10, GPR149, ATOH7, TAFA1, DCTN5, CNKSR2, BTBD9, KCNH4,
TDRD5, GRIA3, ADGRB3, PLPPR4, PPP2R2C, PPM1E, CRYGA, GLB1L3, SYTL5, ANKRD24, PDE1B, CHSY3, CDH4, MACROD2, ALKBH8, OPRK1, FGD1, SNTG1, FAM81A, ST6GALNAC5, PHACTR1, PCDH20, NSG2, AK5, ARPP21,
SLITRK5, ABCB6, NDST3, HTR4, SEMA4F, CACNG3, DCC, CPNE5, GSG1L, ANO3, PCDH11X, SLC22A10, GABRA2, NECAB1, NPEPL1, MPPED1, GRIK4, GRIN1, B3GAT1, CARMIL2, ONECUT2, ZNF304, C1QTNF9B, PTGES3L, CCDC144A,
IRAK1BP1, PGBD5, SYNPR, NGEF, TBR1, CSMD3, NCDN, CACNA2D3, SYN2, FRMPD4, B3GLCT, ASTN1, WNT10B, DLGAP1, PPP4R4, TMEM132B, LRP12, DGKI, FGF22, SLC22A9, RAP1GAP, EPHB6, COG1, CHN1, PCDH8,
SORCS3, GABRA4, CELF5, NEUROG3, OR2V1, GRIA1, RIC8B, PNPLA5, CACNG8, DRD1, B4GALNT1, SYT1, KCNIP4, RASL10A, C1orf216, KCNH1, ADAM23, VXN, PCDH10, OR6A2, ARF3, PPFIA2, GNAL, ICAM5, FOXD4L3,
SHC3, GRIN2A, CCDC171, ADGRB1, TBC1D26, DRD3, KCNS2, SEPTIN5, COL11A2, DRP2, CBLN2, OPCML, CPNE6, CACNA1E, KCNK4, RAD18, KIAA0930, NBEA, KHDRBS3, CELSR2, POU6F2, AJAP1, SVOP, SCHIP1, PLPPR5,
CCK, WNT8A, ADCY5, GRP, WDR97, EPHA5, NEUROD6, ZNF534, ZNF519, GABRQ, LY6G5C, PTPN5, CRYBB2, UTP23, ZFPM2, NCAM2, CADM2, NELL2, MGAT5B, SCN3A, OTOL1, FAM163B, CYP46A1
